microRNA set: AGBL5
Species: Homo sapiens
Database: miEAA, miRTarBase mature

microRNAs (58):
hsa-miR-1273h-5p, hsa-miR-1287-5p, hsa-miR-149-3p, hsa-miR-1827, hsa-miR-25-3p, hsa-miR-30b-3p, hsa-miR-3135a, hsa-miR-32-5p, hsa-miR-340-3p, hsa-miR-3622b-5p, hsa-miR-363-3p, hsa-miR-367-3p, hsa-miR-3689a-3p, hsa-miR-3689b-3p, hsa-miR-3689c, hsa-miR-3929, hsa-miR-4293, hsa-miR-4325, hsa-miR-4478, hsa-miR-4535, hsa-miR-4649-3p, hsa-miR-4684-5p, hsa-miR-4722-5p, hsa-miR-4728-5p, hsa-miR-4764-5p,
hsa-miR-4768-3p, hsa-miR-4776-5p, hsa-miR-485-5p, hsa-miR-500a-3p, hsa-miR-501-3p, hsa-miR-502-3p, hsa-miR-508-5p, hsa-miR-5690, hsa-miR-6512-3p, hsa-miR-665, hsa-miR-6720-5p, hsa-miR-6771-3p, hsa-miR-6779-5p, hsa-miR-6780a-5p, hsa-miR-6785-5p, hsa-miR-6799-5p, hsa-miR-6804-3p, hsa-miR-6808-5p, hsa-miR-6827-3p, hsa-miR-6840-3p, hsa-miR-6849-3p, hsa-miR-6883-5p, hsa-miR-6884-5p, hsa-miR-6893-5p, hsa-miR-7106-5p,
hsa-miR-711, hsa-miR-7160-5p, hsa-miR-766-3p, hsa-miR-767-5p, hsa-miR-7703, hsa-miR-92a-3p, hsa-miR-92b-3p, hsa-miR-940
